Gene set: CD4+ T cell:Colon
Species: Homo sapiens
Database: Enrichr library CellMarker Augmented 2021
Set type: marker genes of a cell type
Resource: http://biocc.hrbmu.edu.cn/CellMarker/

Genes (98):
- ZNF831 (zinc finger protein 831)
- CD28 (CD28 molecule)
- TRAV4 (T cell receptor alpha variable 4)
- IL12RB1 (interleukin 12 receptor subunit beta 1)
- TRAV13-1 (T cell receptor alpha variable 13-1)
- CLEC2D (C-type lectin domain family 2 member D)
- SIRPG (signal regulatory protein gamma)
- PTPRC (protein tyrosine phosphatase receptor type C)
- PYHIN1 (pyrin and HIN domain family member 1)
- TRAV12-2 (T cell receptor alpha variable 12-2)
- GZMH (granzyme H)
- GPR174 (G protein-coupled receptor 174)
- IRF4 (interferon regulatory factor 4)
- PTPRCAP (protein tyrosine phosphatase receptor type C associated protein)
- ICOS (inducible T cell costimulator)
- TRBV19 (T cell receptor beta variable 19)
- SIT1 (signaling threshold regulating transmembrane adaptor 1)
- JAML (junction adhesion molecule like)
- CD3G (CD3 gamma subunit of T-cell receptor complex)
- VNN2 (vanin 2)
- TRAV17 (T cell receptor alpha variable 17)
- FCRL3 (Fc receptor like 3)
- SCML4 (Scm polycomb group protein like 4)
- SLAMF6 (SLAM family member 6)
- ZAP70 (zeta chain of T cell receptor associated protein kinase 70)
- IGHV1OR15-1 (immunoglobulin heavy variable 1/OR15-1 (non-functional))
- IKZF3 (IKAROS family zinc finger 3)
- TIGIT (T cell immunoreceptor with Ig and ITIM domains)
- TRBC1 (T cell receptor beta constant 1)
- CYTIP (cytohesin 1 interacting protein)
- GNLY (granulysin)
- MAP4K1 (mitogen-activated protein kinase kinase kinase kinase 1)
- GZMA (granzyme A)
- SP140 (SP140 nuclear body protein)
- TRAC (T cell receptor alpha constant)
- TRBV2 (T cell receptor beta variable 2)
- ARHGAP9 (Rho GTPase activating protein 9)
- IL2RG (interleukin 2 receptor subunit gamma)
- IL2RB (interleukin 2 receptor subunit beta)
- SLA2 (Src like adaptor 2)
- BTLA (B and T lymphocyte associated)
- GZMK (granzyme K)
- ITGAL (integrin subunit alpha L)
- FASLG (Fas ligand)
- SNX20 (sorting nexin 20)
- PRF1 (perforin 1)
- TRBV29-1 (T cell receptor beta variable 29-1)
- IL10RA (interleukin 10 receptor subunit alpha)
- NKG7 (natural killer cell granule protein 7)
- BIN2 (bridging integrator 2)
- MS4A1 (membrane spanning 4-domains A1)
- ITK (IL2 inducible T cell kinase)
- TAGAP (T cell activation RhoGTPase activating protein)
- GPR65 (G protein-coupled receptor 65)
- CCR2 (C-C motif chemokine receptor 2)
- TBC1D10C (TBC1 domain family member 10C)
- DPEP2 (dipeptidase 2)
- LCK (LCK proto-oncogene, Src family tyrosine kinase)
- TRBV5-1 (T cell receptor beta variable 5-1)
- TRAT1 (T cell receptor associated transmembrane adaptor 1)
- KLRB1 (killer cell lectin like receptor B1)
- CCR6 (C-C motif chemokine receptor 6)
- UBASH3A (ubiquitin associated and SH3 domain containing A)
- SLAMF1 (signaling lymphocytic activation molecule family member 1)
- LAX1 (lymphocyte transmembrane adaptor 1)
- NCR3 (natural cytotoxicity triggering receptor 3)
- CD40LG (CD40 ligand)
- CD3D (CD3 delta subunit of T-cell receptor complex)
- P2RY10 (P2Y receptor family member 10)
- TRAV9-2 (T cell receptor alpha variable 9-2)
- TRAV12-3 (T cell receptor alpha variable 12-3)
- CCR7 (C-C motif chemokine receptor 7)
- CXCR3 (C-X-C motif chemokine receptor 3)
- CXorf65 (chromosome X open reading frame 65)
- CD247 (CD247 molecule)
- TBX21 (T-box transcription factor 21)
- SASH3 (SAM and SH3 domain containing 3)
- CD3E (CD3 epsilon subunit of T-cell receptor complex)
- CD96 (CD96 molecule)
- SH2D1A (SH2 domain containing 1A)
- C16orf54 (chromosome 16 open reading frame 54)
- THEMIS (thymocyte selection associated)
- IL18RAP (interleukin 18 receptor accessory protein)
- NLRC3 (NLR family CARD domain containing 3)
- LTB (lymphotoxin beta)
- RHOH (ras homolog family member H)
- GPR171 (G protein-coupled receptor 171)
- TRDC (T cell receptor delta constant)
- SELL (selectin L)
- ZC3H12D (zinc finger CCCH-type containing 12D)
- CD52 (CD52 molecule)
- CD48 (CD48 molecule)
- TRAF3IP3 (TRAF3 interacting protein 3)
- CD5 (CD5 molecule)
- S1PR4 (sphingosine-1-phosphate receptor 4)
- LY9 (lymphocyte antigen 9)
- GZMB (granzyme B)
- CD2 (CD2 molecule)
